Mixed lineage kinase family (MLK)
Homo sapiens, HGNC gene groups

References: PMID:24899531, PMID:11163770, PMID:31863814.

Identifier: HGNC group 3675
Parent terms: subgroup of TKL kinase families

Members (9):
- ILK (integrin linked kinase)
- MAP3K10 (mitogen-activated protein kinase kinase kinase 10)
- MAP3K11 (mitogen-activated protein kinase kinase kinase 11)
- MAP3K12 (mitogen-activated protein kinase kinase kinase 12)
- MAP3K13 (mitogen-activated protein kinase kinase kinase 13)
- MAP3K20 (mitogen-activated protein kinase kinase kinase 20)
- MAP3K21 (mitogen-activated protein kinase kinase kinase 21)
- MAP3K9 (mitogen-activated protein kinase kinase kinase 9)
- TNNI3K (TNNI3 interacting kinase)
